Organism: Pseudomonas aeruginosa PAO1
Source: Gene Ontology annotations
Aspect: biological process
Evidence codes: IEA electronic annotation

Genes annotated directly (1):
- PA2543 (hypothetical protein): involved in, IEA

Further genes annotated to more specific terms (17):
- bamD
- ffh (signal recognition particle protein Ffh)
- flhF (flagellar biosynthesis regulator FlhF)
- ftsY (signal recognition particle receptor FtsY)
- lolA (outer-membrane lipoprotein carrier protein)
- omlA (outer membrane lipoprotein OmlA)
- opr86 (outer membrane protein Opr86)
- PA0072 (hypothetical protein)
- PA0073 (ABC transporter ATP-binding protein)
- PA2045 (membrane protein insertion efficiency factor)
- PA2986 (hypothetical protein)
- PA2987 (lipoprotein-releasing system ABC transporter ATP-binding protein)
- PA2988 (hypothetical protein)
- PA3800 (outer membrane protein assembly factor BamB)
- PA4668 (molecular chaperone LolB)
- PA5568 (inner membrane protein translocase subunit YidC)
- secY (preprotein translocase subunit SecY)

GO term: localization within membrane
Any process in which a substance or cellular entity, such as a protein complex or organelle, is transported to, and/or maintained in, a specific location within a membrane.
Identifier: GO:0051668
Synonyms: establishment and maintenance of localization in membrane; establishment and maintenance of position in membrane; localisation within membrane; localization to membrane
Parent terms: is a cellular localization
Child terms with annotated genes: lipoprotein localization to membrane (7); protein localization to membrane (5); establishment of protein localization to membrane (11)
